GO term: dTDP-glucose 4,6-dehydratase activity
Species: Caenorhabditis elegans
Database: Gene Ontology annotations
Description: Catalysis of the reaction: dTDP-glucose = dTDP-4-dehydro-6-deoxy-alpha-D-glucose + H2O.
Identifier: GO:0008460
Parent terms: is a hydro-lyase activity
Aspect: molecular function
Evidence codes: IBA biological aspect of ancestor; IEA electronic annotation

Genes annotated directly (3):
- C32D5.12 (3-beta hydroxysteroid dehydrogenase/isomerase domain-containing protein): enables, IBA
- bus-5 (dTDP-D-glucose 4,6-dehydratase): enables, IEA; IBA
- rml-4 (NAD(P)-bd_dom domain-containing protein;dTDP-D-glucose 4,6-dehydratase): enables, IBA
